Organism: Homo sapiens
Source: Harmonizome dataset TISSUES Curated Tissue Protein Expression Evidence Scores
Set type: tissue
Association: protein-tissue associations by integrating evidence from manual literature curation
Measurement: association by literature curation

Genes (20):
- PRF1 (perforin 1)
- KIR2DL2 (killer cell immunoglobulin like receptor, two Ig domains and long cytoplasmic tail 2)
- RCC2 (regulator of chromosome condensation 2)
- RNF19B (ring finger protein 19B)
- FCGR2B (Fc gamma receptor IIb)
- KIR2DL3 (killer cell immunoglobulin like receptor, two Ig domains and long cytoplasmic tail 3)
- KIR3DL2 (killer cell immunoglobulin like receptor, three Ig domains and long cytoplasmic tail 2)
- CCL4 (C-C motif chemokine ligand 4)
- IL23R (interleukin 23 receptor)
- CD226 (CD226 molecule)
- KIR2DL1 (killer cell immunoglobulin like receptor, two Ig domains and long cytoplasmic tail 1)
- FCGR2C (Fc gamma receptor IIc (gene/pseudogene))
- CLEC2D (C-type lectin domain family 2 member D)
- MTREX (Mtr4 exosome RNA helicase)
- CCL4L1 (C-C motif chemokine ligand 4 like 1)
- CCL3 (C-C motif chemokine ligand 3)
- KIR3DL1 (killer cell immunoglobulin like receptor, three Ig domains and long cytoplasmic tail 1)
- KIR2DS4 (killer cell immunoglobulin like receptor, two Ig domains and short cytoplasmic tail 4 (gene/pseudogene))
- CD244 (CD244 molecule)
- NCR2 (natural cytotoxicity triggering receptor 2)

Gene list: null cell
A null cell is a large granular lymphocyte without surface markers or membrane-associated proteins from B lymphocytes or T lymphocytes. Members of null cells are natural killer cells, antigen dependent cytotoxic cells and the lymphokine activated killer cells. (BRENDA Tissue and Enzyme Source Ontology, BTO_0004716)
